# glycoside metabolic process

Organism: Homo sapiens
Source: Harmonizome dataset GO Biological Process Annotations 2015
Set type: biological process

The chemical reactions and pathways involving glycosides, compounds in which a glycosyl group is substituted into a hydroxyl, thiol or selenol group in another compound. (Gene Ontology, GO_0016137)

Genes (17):
- FUCA2 (alpha-L-fucosidase 2)
- GBA2 (glucosylceramidase beta 2)
- AKR7A2 (aldo-keto reductase family 7 member A2)
- ABHD10 (abhydrolase domain containing 10, depalmitoylase)
- NAGA (alpha-N-acetylgalactosaminidase)
- AKR1B10 (aldo-keto reductase family 1 member B10)
- AKR1C2 (aldo-keto reductase family 1 member C2)
- AKR1B1 (aldo-keto reductase family 1 member B)
- CBR4 (carbonyl reductase 4)
- GBA3 (glucosylceramidase beta 3 (gene/pseudogene))
- TH (tyrosine hydroxylase)
- AKR1C4 (aldo-keto reductase family 1 member C4)
- SLC34A1 (solute carrier family 34 member 1)
- AKR1C1 (aldo-keto reductase family 1 member C1)
- FUCA1 (alpha-L-fucosidase 1)
- GLA (galactosidase alpha)
- AKR1C3 (aldo-keto reductase family 1 member C3)

Link: http://amigo.geneontology.org/amigo/term/GO:0016137
